pituitary adenylate cyclase activating polypeptide activity
Homo sapiens, Harmonizome dataset GO Molecular Function Annotations 2025

The action characteristic of pituitary adenylate cyclase activating polypeptide, a peptide produced in the hypothalamus that binds to receptors to exert pleiotropic effects including control of neurotransmitter release, vasodilation, bronchodilation, activation of intestinal motility, increase in insulin and histamine secretion, immune modulation, and stimulation of cell proliferation and differentiation. (Gene Ontology, GO_0016521)

Link: http://amigo.geneontology.org/amigo/term/GO:0016521
Set type: molecular function
Association: gene-molecular function associations from curated gene annotations
Measurement: association by literature curation

Genes (1):
- ADCYAP1 (adenylate cyclase activating polypeptide 1)
